Organism: Homo sapiens
Source: Orphanet rare diseases and associated genes

Associated genes (1):
- NAGA (alpha-N-acetylgalactosaminidase): disease-causing germline mutation(s)

Disease: Alpha-N-acetylgalactosaminidase deficiency type 2
A very rare mild adult type of NAGA deficiency with the features of angiokeratoma corporis diffusum and mild sensory neuropathy.
Identifier: ORPHA:79280
Parent terms: is a Alpha-N-acetylgalactosaminidase deficiency
